Compound: METHYSERGIDE
Species: Homo sapiens
Database: DGIdb

Targets (17):
- ALDH1A1 (aldehyde dehydrogenase 1 family member A1): DTC
- DRD1 (dopamine receptor D1): DTC
- EHMT2 (euchromatic histone lysine methyltransferase 2): DTC
- HTR1A (5-hydroxytryptamine receptor 1A): TEND, TdgClinicalTrial
- HTR1B (5-hydroxytryptamine receptor 1B): inhibitor; GuideToPharmacology
- HTR1D (5-hydroxytryptamine receptor 1D): inhibitor; GuideToPharmacology
- HTR1E (5-hydroxytryptamine receptor 1E): inhibitor; GuideToPharmacology
- HTR1F (5-hydroxytryptamine receptor 1F): inhibitor; GuideToPharmacology
- HTR2A (5-hydroxytryptamine receptor 2A): inhibitor; GuideToPharmacology, TEND, TdgClinicalTrial
- HTR2B (5-hydroxytryptamine receptor 2B): agonist; GuideToPharmacology
- HTR2C (5-hydroxytryptamine receptor 2C): inhibitor; GuideToPharmacology, TEND, TTD, TdgClinicalTrial
- HTR5A (5-hydroxytryptamine receptor 5A): inhibitor; GuideToPharmacology
- HTR6 (5-hydroxytryptamine receptor 6): inhibitor; GuideToPharmacology
- HTR7 (5-hydroxytryptamine receptor 7): inhibitor; GuideToPharmacology, TEND, TdgClinicalTrial
- RECQL (RecQ like helicase): DTC
- RGS4 (regulator of G protein signaling 4): DTC
- VDR (vitamin D receptor): DTC
